Organism: Homo sapiens
Source: Harmonizome dataset NURSA Protein Complexes
Set type: protein complex
Association: protein-protein complex associations by identification of protein in complex recovered using IP-MS
Measurement: protein complex by immuno-precipitation followed by mass spectrometry

Genes (85):
- PCBP1 (poly(rC) binding protein 1)
- HSPA1B (heat shock protein family A (Hsp70) member 1B)
- USP34 (ubiquitin specific peptidase 34)
- HSP90AB1 (heat shock protein 90 alpha family class B member 1)
- DCD (dermcidin)
- MAD1L1 (mitotic arrest deficient 1 like 1)
- SPACA7 (sperm acrosome associated 7)
- TUBA1C (tubulin alpha 1c)
- CPD (carboxypeptidase D)
- MATR3 (matrin 3)
- CARM1 (coactivator associated arginine methyltransferase 1)
- DNM2 (dynamin 2)
- MIS18BP1 (MIS18 binding protein 1)
- LETM1 (leucine zipper and EF-hand containing transmembrane protein 1)
- RPRD2 (regulation of nuclear pre-mRNA domain containing 2)
- FOXM1 (forkhead box M1)
- VAPA (VAMP associated protein A)
- NUMA1 (nuclear mitotic apparatus protein 1)
- PFKP (phosphofructokinase, platelet)
- TARDBP (TAR DNA binding protein)
- DUOX1 (dual oxidase 1)
- IQGAP2 (IQ motif containing GTPase activating protein 2)
- NDRG1 (N-myc downstream regulated 1)
- TUBB6 (tubulin beta 6 class V)
- GANAB (glucosidase II alpha subunit)
- CCAR2 (cell cycle and apoptosis regulator 2)
- HSPA2 (heat shock protein family A (Hsp70) member 2)
- DNAJB14 (DnaJ heat shock protein family (Hsp40) member B14)
- PUF60 (poly(U) binding splicing factor 60)
- ESCO2 (establishment of sister chromatid cohesion N-acetyltransferase 2)
- DDX5 (DEAD-box helicase 5)
- PTBP1 (polypyrimidine tract binding protein 1)
- DDX46 (DEAD-box helicase 46)
- KIF1B (kinesin family member 1B)
- IQGAP1 (IQ motif containing GTPase activating protein 1)
- LMNA (lamin A/C)
- RFC3 (replication factor C subunit 3)
- IL36G (interleukin 36 gamma)
- HNRNPK (heterogeneous nuclear ribonucleoprotein K)
- SYNE1 (spectrin repeat containing nuclear envelope protein 1)
- RFC4 (replication factor C subunit 4)
- KDM2B (lysine demethylase 2B)
- PHGDH (phosphoglycerate dehydrogenase)
- TUBB (tubulin beta class I)
- PARP1 (poly(ADP-ribose) polymerase 1)
- RPA2 (replication protein A2)
- GTF2I (general transcription factor IIi)
- EEF1A1 (eukaryotic translation elongation factor 1 alpha 1)
- SEPTIN6 (septin 6)
- EIF4A2 (eukaryotic translation initiation factor 4A2)
- WEE1 (WEE1 G2 checkpoint kinase)
- GTF2IRD2B (GTF2I repeat domain containing 2B)
- INTS7 (integrator complex subunit 7)
- DDX39A (DExD-box helicase 39A)
- HSPA6 (heat shock protein family A (Hsp70) member 6)
- VMAC (vimentin type intermediate filament associated coiled-coil protein)
- HSD17B4 (hydroxysteroid 17-beta dehydrogenase 4)
- EEF1A2 (eukaryotic translation elongation factor 1 alpha 2)
- KCNK16 (potassium two pore domain channel subfamily K member 16)
- TRIP13 (thyroid hormone receptor interactor 13)
- ADGRV1 (adhesion G protein-coupled receptor V1)
- TACC2 (transforming acidic coiled-coil containing protein 2)
- FEN1 (flap structure-specific endonuclease 1)
- TUBB2A (tubulin beta 2A class IIa)
- RUVBL2 (RuvB like AAA ATPase 2)
- HSPA8 (heat shock protein family A (Hsp70) member 8)
- SEPTIN7 (septin 7)
- RFC5 (replication factor C subunit 5)
- PCBP3 (poly(rC) binding protein 3)
- TUBA3E (tubulin alpha 3e)
- MAP2K2 (mitogen-activated protein kinase kinase 2)
- HSP90AA1 (heat shock protein 90 alpha family class A member 1)
- FDXR (ferredoxin reductase)
- HDLBP (high density lipoprotein binding protein)
- RFC2 (replication factor C subunit 2)
- HSPA5 (heat shock protein family A (Hsp70) member 5)
- DDX17 (DEAD-box helicase 17)
- EIF4A3 (eukaryotic translation initiation factor 4A3)
- RBBP7 (RB binding protein 7, chromatin remodeling factor)
- YWHAE (tyrosine 3-monooxygenase/tryptophan 5-monooxygenase activation protein epsilon)
- FNBP4 (formin binding protein 4)
- DSP (desmoplakin)
- MUL1 (mitochondrial E3 ubiquitin protein ligase 1)
- ACTG2 (actin gamma 2, smooth muscle)
- TUBB4B (tubulin beta 4B class IVb)

Set: BL1736 (CARM1)
